Organism: Homo sapiens
Source: GeneSigDB
Tissue: Uterine
Study organism: Human
Platform: affy_U133A
Source paper: PMID 15940248, Table21

Genes (45):
- ART4 (ADP-ribosyltransferase 4 (inactive) (Dombrock blood group))
- CCND1 (cyclin D1)
- COL1A1 (collagen type I alpha 1 chain)
- COL3A1 (collagen type III alpha 1 chain)
- COL4A1 (collagen type IV alpha 1 chain)
- COL4A2 (collagen type IV alpha 2 chain)
- COL5A2 (collagen type V alpha 2 chain)
- COL9A2 (collagen type IX alpha 2 chain)
- CRMP1 (collapsin response mediator protein 1)
- DDB2 (damage specific DNA binding protein 2)
- EDNRA (endothelin receptor type A)
- EFNB2 (ephrin B2)
- ERCC3 (ERCC excision repair 3, TFIIH core complex helicase subunit)
- FDXR (ferredoxin reductase)
- FN1 (fibronectin 1)
- GPM6B (glycoprotein M6B)
- HEPH (hephaestin)
- HSD17B6 (hydroxysteroid 17-beta dehydrogenase 6)
- HTR2B (5-hydroxytryptamine receptor 2B)
- IGF2 (insulin like growth factor 2)
- IGSF3 (immunoglobulin superfamily member 3)
- ITM2C (integral membrane protein 2C)
- LOXL2 (lysyl oxidase like 2)
- LTBP2 (latent transforming growth factor beta binding protein 2)
- MEST (mesoderm specific transcript)
- MFAP2 (microfibril associated protein 2)
- MMP11 (matrix metallopeptidase 11)
- NAV2 (neuron navigator 2)
- PDE8B (phosphodiesterase 8B)
- PLAAT1 (phospholipase A and acyltransferase 1)
- PLP1 (proteolipid protein 1)
- PRKCB (protein kinase C beta)
- SATB2 (SATB homeobox 2)
- SOX4 (SRY-box transcription factor 4)
- SPCS3 (signal peptidase complex subunit 3)
- STARD13 (StAR related lipid transfer domain containing 13)
- SULF1 (sulfatase 1)
- TFAP2C (transcription factor AP-2 gamma)
- TGOLN2 (trans-golgi network protein 2)
- TMSB15A (thymosin beta 15A)
- TRPS1 (transcriptional repressor GATA binding 1)
- TYMS (thymidylate synthetase)
- UBR2 (ubiquitin protein ligase E3 component n-recognin 2)
- ZFYVE9 (zinc finger FYVE-type containing 9)
- ZMAT3 (zinc finger matrin-type 3)

Signature: Uterine_Vanharanta05_54genes
Table 2. Genes upregulated in fibroids compared to normal myometrium
